GO term: response to mycotoxin
Species: Rattus norvegicus
Database: Gene Ontology annotations
Description: Any process that results in a change in state or activity of a cell or an organism (in terms of movement, secretion, enzyme production, gene expression, etc.) as a result of a mycotoxin stimulus. A mycotoxin is a toxic chemical substance produced by fungi.
Identifier: GO:0010046
Parent terms: is a response to toxic substance
Child terms with annotated genes: cellular response to mycotoxin (3)
Aspect: biological process
Evidence codes: IDA direct assay; IEP expression pattern; ISO sequence orthology

Genes annotated directly (7):
- Abcb1a (ATP binding cassette subfamily B member 1A): involved in, IEP PMID:23707492
- Abcb1b (ATP-binding cassette, sub-family B member 1B): involved in, IEP PMID:23707492
- Ass1 (argininosuccinate synthase 1): involved in, IDA PMID:11083085
- Bak1 (BCL2-antagonist/killer 1): acts upstream of or within, ISO
- Havcr1 (hepatitis A virus cellular receptor 1): involved in, IEP PMID:18308701
- Lcn2 (lipocalin 2): involved in, IEP PMID:18308701
- Sirt1 (sirtuin 1): involved in, IEP PMID:18538940

Further genes annotated to more specific terms (2):
Cers1, Gdf1
